mannosyl-oligosaccharide 1,2-alpha-mannosidase complex
Saccharomyces cerevisiae S288C, Gene Ontology annotations

A protein complex capable of catalysing the hydrolysis of the terminal (1->2)-linked alpha-D-mannose residues in an oligo-mannose oligosaccharide.

Identifier: GO:0106055
Parent terms: is a endoplasmic reticulum protein-containing complex; is a catalytic complex; part of endoplasmic reticulum lumen
Aspect: cellular component
Evidence codes: IPI physical interaction

Genes annotated directly (2):
- MNL1 (alpha-1,2-mannosidase MNL1): part of, IPI PMID:19124653
- PDI1 (protein disulfide isomerase PDI1): part of, IPI PMID:19124653
